cfa-miR-8801
Canis lupus familiaris, miRDB v6.0

Method: targets predicted by MirTarget, scored from 50 to 100; a score above 80 is most likely real

Predicted targets, score 80 to 90 (28):
- ADAMTS17 (ADAM metallopeptidase with thrombospondin type 1 motif 17)
- CCNL2 (cyclin L2)
- CCT5 (chaperonin containing TCP1 subunit 5)
- CHAF1A (chromatin assembly factor 1 subunit A)
- DPEP2NB (DPEP2 neighbor)
- DTNA (dystrobrevin alpha)
- FBXW11 (F-box and WD repeat domain containing 11)
- GLG1 (golgi glycoprotein 1)
- H2BC21 (H2B clustered histone 21)
- HCAR2 (hydroxycarboxylic acid receptor 2)
- IL17RD (interleukin 17 receptor D)
- KDM5A (lysine demethylase 5A)
- LGI1 (leucine rich glioma inactivated 1)
- LOC102155967 (high affinity immunoglobulin epsilon receptor subunit beta-like)
- LOC484590 (zinc finger protein 181)
- MAP3K2 (mitogen-activated protein kinase kinase kinase 2)
- MARVELD2 (MARVEL domain containing 2)
- MLC1 (modulator of VRAC current 1)
- MTCL2 (microtubule crosslinking factor 2)
- PLTP (phospholipid transfer protein)
- PTPN4 (protein tyrosine phosphatase non-receptor type 4)
- SECISBP2L (SECIS binding protein 2 like)
- SOD2 (superoxide dismutase 2)
- TAF8 (TATA-box binding protein associated factor 8)
- TRIM4 (tripartite motif containing 4)
- TSTD2 (thiosulfate sulfurtransferase like domain containing 2)
- VEGFD (vascular endothelial growth factor D)
- VPS13B (vacuolar protein sorting 13 homolog B)

Predicted targets, score 90 to 100 (5):
TTL, ACSL1, GAPT, ADAMTSL4, DNAJB4

Transcript models since retired from RefSeq, score 80 or more (59):
XM_540482, XM_014120156, XM_005639645, XM_014122406, XM_014108009, XM_005616205, XM_014121426, XM_014115475, XM_005631906, XM_005622893, XM_014115472, XM_005618242, XM_014113011, XM_005642428, XM_014122408, XM_014115473, XM_005637186, XM_005629989, XM_005618243, XM_014106957, XM_014115477, XM_005633261, XM_014115603, XM_533599, XM_014108925,
XM_543825, XM_014115599, XM_014117117, XM_014112382, XM_014108662, XM_005637867, XM_005633260, XM_005616744, XM_005622377, XM_014111842, XM_014106248, XM_005630444, XM_014115467, XM_014108941, XM_014109555, XM_014113012, XM_014115469, XM_532252, XM_852283, XM_005629988, XM_541002, XM_014109030, XM_005622903, XM_014115479, XM_014115591,
XM_014108942, XM_014113234, XM_014115468, XM_014122407, XM_014115474, XM_005627347, XM_531808, XM_005622378, XM_014108927
